atrioventricular node cell fate commitment (GO:0060929)
Homo sapiens, miEAA, GO Annotations indirect mature

microRNAs (1):
hsa-miR-335-5p
